GO term: choline transport
Species: Pseudomonas aeruginosa PAO1
Database: Gene Ontology annotations
Description: The directed movement of choline into, out of or within a cell, or between cells, by means of some agent such as a transporter or pore. Choline (2-hydroxyethyltrimethylammonium) is an amino alcohol that occurs widely in living organisms as a constituent of certain types of phospholipids and in the neurotransmitter acetylcholine.
Identifier: GO:0015871
Parent terms: is a nitrogen compound transport
Aspect: biological process
Evidence codes: IBA biological aspect of ancestor; IEA electronic annotation; IMP mutant phenotype

Genes annotated directly (6):
- PA0030 (hypothetical protein): involved in, IEA
- PA3891 (ABC transporter ATP-binding protein): involved in, IEA
- PA5376 (ABC transporter ATP-binding protein): involved in, IMP PMID:19919675; IEA
- PA5377 (ABC transporter permease): involved in, IMP PMID:19919675; IBA
- PA5378 (hypothetical protein): involved in, IMP PMID:19919675; IEA
- PA5388 (hypothetical protein): involved in, IEA

Genes annotated directly: involved in, IBA (4):
- PA1540 (multidrug efflux system protein MdtI)
- PA1541 (drug efflux transporter)
- PA4990 (SMR multidrug efflux transporter)
- PA5095 (ABC transporter permease)
